Phenotype: small spleen
Species: Mus musculus
Database: Mouse Genome Informatics, Mammalian Phenotype annotations of single-gene genotypes
Description: decreased spleen size
Identifier: MP:0000692
Synonyms: decreased spleen size; decreased splenic size; hyposplenia; reduced spleen size
Parent terms: is a abnormal spleen size
Child terms with annotated genes: spleen hypoplasia (130); spleen atrophy (20); decreased spleen weight (102)

Genes whose perturbation gives this phenotype (236):
- Slc37a4: Slc37a4<tm1Jyc>/Slc37a4<tm1Jyc> PMID:12925567
- Amelx: Amelx<em1(IMPC)Ccpcz>/Y
- Pcgf2: Pcgf2<tm1b(KOMP)Mbp>/Pcgf2<+>
- Champ1 (chromosome alignment maintaining phosphoprotein 1): Champ1<em1(IMPC)Mbp>/Champ1<+>
- Prss33: Prss33<em1(IMPC)Ccpcz>/Prss33<em1(IMPC)Ccpcz>
- Katnal2: Katnal2<em1(IMPC)Tcp>/Katnal2<em1(IMPC)Tcp>
- Kl: Kl<m1Anu>/Kl<m1Anu>
- Pitx2: Pitx2<tm3.1Jfm>/Pitx2<tm3.1Jfm> PMID:15475956; Pitx2<tm1Hmd>/Pitx2<tm1Hmd> PMID:16835440
- Serpini2: Serpini2<pq>/Serpini2<pq> PMID:16184191
- Pcm1: Pcm1<em1(IMPC)Tcp>/Pcm1<em1(IMPC)Tcp>
- Col10a1: Col10a1<tm1Bhr>/Col10a1<tm1Bhr> PMID:10811836
- Rab13: Rab13<tm1.1Ktg>/Rab13<tm1.1Ktg> PMID:25074980
- Gabra5: Gabra5<em1(IMPC)Ccpcz>/Gabra5<em1(IMPC)Ccpcz>
- Foxn1: Foxn1<nu>/Foxn1<nu> PMID:5784127
- Satb1: Satb1<tm1Kos>/Satb1<tm1Kos> PMID:10716941
- Cfc1 (cryptic, EGF-CFC family member 1): Cfc1<tm1Cbm>/Cfc1<tm1Cbm> PMID:10574770
- Ccdc124: Ccdc124<tm1b(KOMP)Wtsi>/Ccdc124<tm1b(KOMP)Wtsi>
- Bnip5: Bnip5<tm1.1(KOMP)Vlcg>/Bnip5<tm1.1(KOMP)Vlcg>
- Ptp4a1: Ptp4a1<em2(IMPC)Tcp>/Ptp4a1<em2(IMPC)Tcp>
- Hhip: Hhip<tm1Amc>/Hhip<tm1Amc> PMID:12917290
- Tmem225: Tmem225<em1(IMPC)Mbp>/Tmem225<em1(IMPC)Mbp>
- Nol3: Nol3<em1(IMPC)Mbp>/Nol3<em1(IMPC)Mbp>
- Asic2: Asic2<em1(IMPC)Mbp>/Asic2<em1(IMPC)Mbp>
- Igh: Igh<tm4Cog>/Igh<tm4Cog> PMID:15879114
- Mcl1: Mcl1<em1(IMPC)Mbp>/Mcl1<+>
- Klhl1: Klhl1<em1(IMPC)Ccpcz>/Klhl1<em1(IMPC)Ccpcz>
- Smad3: Smad3<tm1Cxd>/Smad3<tm1Cxd> PMID:10064594
- Spta1 (spectrin alpha, erythrocytic 1): nmf4/nmf4
- Bmi1: Bmi1<tm1Brn>/Bmi1<tm1Brn> PMID:7926765
- Pebp1: Pebp1<em1(IMPC)Tcp>/Pebp1<em1(IMPC)Tcp>
- Pspc1: Pspc1<em1(IMPC)Mbp>/Pspc1<em1(IMPC)Mbp>
- Drd3: Drd3<em1(IMPC)Mbp>/Drd3<em1(IMPC)Mbp>
- Slc12a5: Slc12a5<em1(IMPC)Mbp>/Slc12a5<+>
- Ccdc25: Ccdc25<em1(IMPC)Mbp>/Ccdc25<+>
- Xrcc6 (X-ray repair cross complementing 6): Xrcc6<tm1Gcl>/Xrcc6<tm1Gcl> PMID:9294146
- Tle3: Tle3<em1(IMPC)Mbp>/Tle3<em1(IMPC)Mbp>
- Mgst2: Mgst2<em1(IMPC)Mbp>/Mgst2<em1(IMPC)Mbp>
- Pfdn1 (prefoldin 1): Pfdn1<Gt(GTR1.3)1Rul>/Pfdn1<Gt(GTR1.3)1Rul> PMID:18566413
- Wnt2b (wingless-type MMTV integration siteWNT): Wnt2b<tm1b(EUCOMM)Wtsi>/Wnt2b<tm1b(EUCOMM)Wtsi>
- Pcmt1: Pcmt1<tm1Shs>/Pcmt1<tm1Shs> PMID:9482793
- Tmem248: Tmem248<tm1.1(KOMP)Vlcg>/Tmem248<tm1.1(KOMP)Vlcg>
- Krtap7-1 (keratin associated protein 7-1): Krtap7-1<em1(IMPC)Ccpcz>/Krtap7-1<em1(IMPC)Ccpcz>
- Lrfn2: Lrfn2<Tg(CD2-Myb/en)5Kmw>/Lrfn2<Tg(CD2-Myb/en)5Kmw> PMID:7926766
- Rfk: Rfk<em1(IMPC)Mbp>/Rfk<+>
- Top2b: Top2b<em1(IMPC)Mbp>/Top2b<+>
- Tmem45a: Tmem45a<em1(IMPC)Mbp>/Tmem45a<em1(IMPC)Mbp>
- Garem1: Garem1<em1(IMPC)Mbp>/Garem1<em1(IMPC)Mbp>
- Arhgef2: Arhgef2<em1(IMPC)Mbp>/Arhgef2<em1(IMPC)Mbp>
- Adnp2: Adnp2<em3(IMPC)Tcp>/Adnp2<+>
- Npy1r: Npy1r<tm1.1Wpg>/Npy1r<tm1.1Wpg> PMID:16330815
- Ephb1: Ephb1<em1(IMPC)Mbp>/Ephb1<em1(IMPC)Mbp>
- Gon4l: Gon4l<justy>/Gon4l<justy> PMID:20530203
- Nexmif: Nexmif<em1(IMPC)Tcp>/Y
- Lhcgr: Lhcgr<tm1(KOMP)Vlcg>/Lhcgr<tm1(KOMP)Vlcg>
- Adamtsl3: Adamtsl3<em1(IMPC)Tcp>/Adamtsl3<em1(IMPC)Tcp>
- Sstr2: Sstr2<em1(IMPC)Mbp>/Sstr2<em1(IMPC)Mbp>
- Gh: Gh<tm1.1(KOMP)Vlcg>/Gh<tm1.1(KOMP)Vlcg>
- Metap1 (methionyl aminopeptidase 1): Metap1<em1(IMPC)Tcp>/Metap1<+>
- Gpatch4: Gpatch4<em1(IMPC)Ccpcz>/Gpatch4<em1(IMPC)Ccpcz>
- Rbm20: Rbm20<em1(IMPC)Mbp>/Rbm20<em1(IMPC)Mbp>
- Tnfrsf11b: Tnfrsf11b<em1(IMPC)Mbp>/Tnfrsf11b<em1(IMPC)Mbp>
- Rnase11: Rnase11<em1(IMPC)Mbp>/Rnase11<em1(IMPC)Mbp>
- Lig4: Lig4<tm2.1Fwa>/Lig4<tm2.1Fwa> PMID:20133615
- Spink1: Spink1<tm1Kymm>/Spink1<tm1Kymm> PMID:16083722
- Odad2: Odad2<em1(IMPC)Mbp>/Odad2<em1(IMPC)Mbp>
- Mirc1: Mirc1<tm1.1Aven>/Mirc1<tm1.1Aven> PMID:26029871; Mirc1<tm3.1Aven>/Mirc1<tm3.1Aven> PMID:26029871
- Acvr2b: Acvr2b<tm1Enl>/Acvr2b<tm1Enl> PMID:9242489
- Rabgap1: Rabgap1<tm1b(EUCOMM)Hmgu>/Rabgap1<tm1b(EUCOMM)Hmgu>
- Arg2 (arginase type II): Arg2<em1(IMPC)Ccpcz>/Arg2<em1(IMPC)Ccpcz>
- Tnfaip8: Tnfaip8<Gt(IST13629C1)Tigm>/Tnfaip8<Gt(IST13629C1)Tigm> PMID:25948814
- Xrcc5: Xrcc5<em1(IMPC)Ccpcz>/Xrcc5<em1(IMPC)Ccpcz>
- Zbtb16: Zbtb16<em1(IMPC)Mbp>/Zbtb16<em1(IMPC)Mbp>
- Abcc10: Abcc10<tm1Eah>/Abcc10<tm1Eah> PMID:21576088
- Bcl2 (B cell leukemia/lymphoma 2): Bcl2<tm1Sjk>/Bcl2<tm1Sjk> PMID:8402909; Bcl2<tm1Tsu>/Bcl2<tm1Tsu> PMID:7812968
- Eya2: Eya2<em1(IMPC)Mbp>/Eya2<em1(IMPC)Mbp>
- Atm: Atm<tm1Mfl>/Atm<tm1Mfl> PMID:11389091
- Dcaf5: Dcaf5<em1(IMPC)Ccpcz>/Dcaf5<em1(IMPC)Ccpcz>
- Hectd3: Hectd3<tm1(NCOM)Cmhd>/Hectd3<tm1(NCOM)Cmhd>
- Duox2: Duox2<em1(IMPC)Mbp>/Duox2<em1(IMPC)Mbp>
- Tcf21 (transcription factor 21): Tcf21<em1(IMPC)Mbp>/Tcf21<+>
- Jak3: Jak3<tm1Tks>/Jak3<tm1Tks> PMID:8777722; Jak3<m1J>/Jak3<m1J> PMID:30372741
- Mettl14: Mettl14<em1(IMPC)Tcp>/Mettl14<+>
- Asb1: Asb1<tm1Wehi>/Asb1<tm1Wehi> PMID:11509662
- Cyp1a: Cyp1a<tm1Dwn>/Cyp1a<tm1Dwn> PMID:17560947
- Htra2: Htra2<tm1Jdo>/Htra2<tm1Jdo> PMID:15509788
- Nlrx1: Nlrx1<em1(IMPC)Mbp>/Nlrx1<em1(IMPC)Mbp>
- Zfp281 (zinc finger protein 281): Zfp281<em1(IMPC)Mbp>/Zfp281<+>
- Wwox: Wwox<tm1.1Mald>/Wwox<tm1.1Mald> PMID:19936220
- Fbxw18: Fbxw18<em1(IMPC)Ccpcz>/Fbxw18<+>
- Naa10: Naa10<em1(IMPC)Mbp>/Y
- Fkbp11 (FK506 binding protein 11): Fkbp11<em1(IMPC)Mbp>/Fkbp11<em1(IMPC)Mbp>
- Notum (notum palmitoleoyl-protein carboxylesterase): Notum<em1(IMPC)Tcp>/Notum<+>
- Nfkbia: Nfkbia<tm1Fey>/Nfkbia<tm1Fey> PMID:11067893
- Dclre1c: Dclre1c<tm2Mcow>/Dclre1c<tm2Mcow> PMID:15699179
- Cst6: Cst6<em1(IMPC)Ccpcz>/Cst6<+>
- Ppil1: Ppil1<em1(IMPC)Mbp>/Ppil1<+>
- Card11: Card11<em1(IMPC)Ccpcz>/Card11<em1(IMPC)Ccpcz>
- Prkdc: Prkdc<tm1Gcl>/Prkdc<tm1Gcl> PMID:9990036
- Mrgprb2: Mrgprb2<em1(IMPC)Tcp>/Mrgprb2<em1(IMPC)Tcp>
- Cxadr: Cxadr<em1(IMPC)Mbp>/Cxadr<+>
- Rpl27a: Rpl27a<Sfa>/Rpl27a<+> PMID:21674502
- Blnk: Blnk<em1(IMPC)H>/Blnk<em1(IMPC)H>
- Rag2: Rag2<tm1Avla>/Rag2<tm1Avla> PMID:17476358
- Pura: Pura<tm1Kkh>/Pura<tm1Kkh> PMID:12972605
- Abcc4: Abcc4<tm1Kruh>/Abcc4<tm1Kruh> PMID:17210706
- Dagla: Dagla<tm1a(EUCOMM)Wtsi>/Dagla<tm1a(EUCOMM)Wtsi>
- Cited2: Cited2<tm1Bha>/Cited2<tm1Bha> PMID:15475956
- Nkx2-3: Nkx2-3<tm1Hha>/Nkx2-3<tm1Hha> PMID:10207146; Nkx2-3<tm1Hha>/Nkx2-3<tm1Hha> PMID:10790368; Nkx2-3<tm1Rph>/Nkx2-3<tm1Rph> PMID:10926756
- Gpatch3: Gpatch3<em1(IMPC)Mbp>/Gpatch3<em1(IMPC)Mbp>
- Tnfaip8l1: Tnfaip8l1<em1(IMPC)Mbp>/Tnfaip8l1<em1(IMPC)Mbp>
- Evc2: Evc2<em1(IMPC)Mbp>/Evc2<em1(IMPC)Mbp>
- Ahr: Ahr<tm1Gonz>/Ahr<tm1Gonz> PMID:7732381
- Tns3: Tns3<Gt(XK294)Byg>/Tns3<Gt(XK294)Byg> PMID:15733665
- Kcnt2: Kcnt2<em1(IMPC)Mbp>/Kcnt2<em1(IMPC)Mbp>
- Pole4: Pole4<tm1(KOMP)Vlcg>/Pole4<tm1(KOMP)Vlcg> PMID:29754823
- Faim2: Faim2<em1(IMPC)Ccpcz>/Faim2<em1(IMPC)Ccpcz>
- Dach2: Dach2<em1(IMPC)Ccpcz>/Dach2<em1(IMPC)Ccpcz>
- Pdpk1: Pdpk1<tm1Dral>/Pdpk1<tm1Dral> PMID:18347057
- Amtn: Amtn<em1(IMPC)Mbp>/Amtn<em1(IMPC)Mbp>
- Camk4: Camk4<em1(IMPC)Ccpcz>/Camk4<em1(IMPC)Ccpcz>
- Lrrc8a: Lrrc8a<tm1.1Geha>/Lrrc8a<tm1.1Geha> PMID:24752297
- Zeb1: Zeb1<Tw>/Zeb1<+> PMID:21980308
- Jade2 (jade family PHD finger 2): Jade2<em1(IMPC)Tcp>/Jade2<em1(IMPC)Tcp>
- Anxa1: Anxa1<em1(IMPC)Ccpcz>/Anxa1<em1(IMPC)Ccpcz>
- Alpl: Alpl<tm1Jlm>/Alpl<tm1Jlm> PMID:9056646
- Nsd3: Nsd3<tm1b(EUCOMM)Hmgu>/Nsd3<tm1b(EUCOMM)Hmgu>
- Msto1: Msto1<em1(IMPC)Tcp>/Msto1<+>
- Ptp4a3: Ptp4a3<em1(IMPC)Mbp>/Ptp4a3<em1(IMPC)Mbp>
- Gars1: Gars1<em1(IMPC)Tcp>/Gars1<+>
- Ubqln4: Ubqln4<em1(IMPC)Mbp>/Ubqln4<em1(IMPC)Mbp>
- Ebf2: Ebf2<em1(IMPC)Mbp>/Ebf2<+>
- Cdcp2: Cdcp2<em1(IMPC)Mbp>/Cdcp2<em1(IMPC)Mbp>
- Cyp1a1: Cyp1a1<tm1.1Dwn>/Cyp1a1<tm1.1Dwn> PMID:17560947
- Tpo: Tpo<R479C>/Tpo<R479C> PMID:16762971
- Tas2r139: Tas2r139<em1(IMPC)Mbp>/Tas2r139<em1(IMPC)Mbp>
- Skida1: Skida1<tm1.1(KOMP)Wtsi>/Skida1<tm1.1(KOMP)Wtsi>
- Rhbdf1: Rhbdf1<tm1.1Mfm>/Rhbdf1<tm1.1Mfm> PMID:23969955
- Pik3cd (phosphatidylinositol-4,5-bisphosphate 3-kinase catalytic subunit delta): Pik3cd<tm1Jni>/Pik3cd<tm1Jni> PMID:12446777
- Galnt13: Galnt13<em1(IMPC)Mbp>/Galnt13<em1(IMPC)Mbp>
- Polq: Polq<em1(IMPC)Mbp>/Polq<em1(IMPC)Mbp>
- Runx1: Runx1<tm3(Runx3)Toku>/Runx1<tm3(Runx3)Toku> PMID:15713794
- Sppl2a: Sppl2a<tm1Basc>/Sppl2a<tm1Basc> PMID:23267015
- Colec12: Colec12<em1(IMPC)Mbp>/Colec12<em1(IMPC)Mbp>
- Neurl4: Neurl4<em1(IMPC)Mbp>/Neurl4<em1(IMPC)Mbp>
- Msi2: Msi2<Gt(E035H03)Wrst>/Msi2<Gt(E035H03)Wrst> PMID:21613258; Msi2<em1(IMPC)Mbp>/Msi2<em1(IMPC)Mbp>
- Hells: Hells<tm1Kmu>/Hells<tm1Kmu> PMID:10781083
- Eif2ak2: Eif2ak2<em1(IMPC)Mbp>/Eif2ak2<em1(IMPC)Mbp>
- Kdm1a: Kdm1a<tm1(NCOM)Mfgc>/Kdm1a<+>
- Arl16 (ADP-ribosylation factor-like 16): Arl16<em1(IMPC)Ccpcz>/Arl16<em1(IMPC)Ccpcz>
- Alox5: Alox5<tm1Fun>/Alox5<tm1Fun> PMID:7969451
- Ccn3: Ccn3<em1(IMPC)Mbp>/Ccn3<em1(IMPC)Mbp>
- Slc4a10: Slc4a10<tm1b(KOMP)Wtsi>/Slc4a10<tm1b(KOMP)Wtsi>
- Cacnb4 (calcium channel, voltage-dependent, beta 4 subunit): Cacnb4<lh>/Cacnb4<lh> PMID:5037658
- Ormdl3: Ormdl3<em1Quli>/Ormdl3<em1Quli> PMID:28747345
- Apobec1: Apobec1<em1(IMPC)Ccpcz>/Apobec1<em1(IMPC)Ccpcz>
- Gulo: Gulo<sfx>/Gulo<sfx> PMID:11062347
- Lmna: Lmna<tm1Stw>/Lmna<tm1Stw> PMID:10579712; Lmna<tm1.1Otin>/Lmna<tm1.1Otin> PMID:22030750
- Maf: Maf<em1(IMPC)Mbp>/Maf<+>
- Plxna4: Plxna4<em1(IMPC)Mbp>/Plxna4<em1(IMPC)Mbp>
- Cacna2d2: Cacna2d2<em1(IMPC)Mbp>/Cacna2d2<em1(IMPC)Mbp>
- Trp53: Trp53<tm1.1Manf>/Trp53<tm1.1Manf> PMID:24013501
- Ets1: Ets1<tm1.1Dds>/Ets1<tm1.1Dds> PMID:17339335
- Ppp1r18: Ppp1r18<em1Mgin>/Ppp1r18<em1Mgin> PMID:35766979; Ppp1r18<em3Mgin>/Ppp1r18<em3Mgin> PMID:35766979
- Hps6: Hps6<em1(IMPC)Tcp>/Hps6<em1(IMPC)Tcp>
- Ifi208: Ifi208<em1(IMPC)Mbp>/Ifi208<em1(IMPC)Mbp>
- B9d2: B9d2<tm1a(EUCOMM)Wtsi>/B9d2<tm1a(EUCOMM)Wtsi>
- Top2a: Top2a<em2(IMPC)Tcp>/Top2a<+>
- Afdn: Afdn<em1(IMPC)Mbp>/Afdn<+>
- anx (anorexia): anx/anx PMID:6595305; anx/anx
- Asxl1: Asxl1<tm1.1Mjxu>/Asxl1<tm1.1Mjxu> PMID:24255920
- Fxr1: Fxr1<tm1Dln>/Fxr1<tm1Dln> PMID:15128702
- Plxnc1: Plxnc1<em1(IMPC)Mbp>/Plxnc1<em1(IMPC)Mbp>
- M6pr: M6pr<em1(IMPC)Mbp>/M6pr<em1(IMPC)Mbp>
- Tk1: Tk1<tm1Vnd>/Tk1<tm1Vnd> PMID:12559842
- Col27a1: Col27a1<em1(IMPC)Mbp>/Col27a1<+>
- Foxr1: Foxr1<em1(IMPC)Tcp>/Foxr1<+>
- Psd: Psd<em1(IMPC)Mbp>/Psd<em1(IMPC)Mbp>
- Kif9: Kif9<em1(IMPC)Mbp>/Kif9<em1(IMPC)Mbp>
- Fnip1: Fnip1<Gt(RRM154)Byg>/Fnip1<Gt(RRM154)Byg> PMID:22709692; Fnip1<tm1.2Baba>/Fnip1<tm1.2Baba> PMID:22709692; Fnip1<em1(IMPC)Ccpcz>/Fnip1<em1(IMPC)Ccpcz>
- Mdc1: Mdc1<Gt(OST441263)Lex>/Mdc1<Gt(OST441263)Lex> PMID:16427009
- Icosl: Icosl<tm1Cdon>/Icosl<tm1Cdon> PMID:14615582
- Calb1: Calb1<em1(IMPC)Ccpcz>/Calb1<em1(IMPC)Ccpcz>
- Ephb2: Ephb2<em1(IMPC)Mbp>/Ephb2<em1(IMPC)Mbp>
- Phrf1: Phrf1<em1(IMPC)Tcp>/Phrf1<em1(IMPC)Tcp>
- Cacna2d1: Cacna2d1<em1(IMPC)Mbp>/Cacna2d1<em1(IMPC)Mbp>
- Got2 (glutamatic-oxaloacetic transaminase 2, mitochondrial): Got2<em1(IMPC)Mbp>/Got2<+>
- Srsf5: Srsf5<em1Nju>/Srsf5<em1Nju> PMID:34622152
- Igfbp2: Igfbp2<tm1Jep>/Igfbp2<tm1Jep> PMID:10976924
- Vps13b: Vps13b<em1(IMPC)Tcp>/Vps13b<em1(IMPC)Tcp>
- Timp4: Timp4<em1(IMPC)Mbp>/Timp4<em1(IMPC)Mbp>
- Pttg1: Pttg1<tm1b(EUCOMM)Wtsi>/Pttg1<tm1b(EUCOMM)Wtsi>
- Stag1: Stag1<em1(IMPC)Mbp>/Stag1<+>
- Oas1c: Oas1c<em1(IMPC)Ccpcz>/Oas1c<em1(IMPC)Ccpcz>
- Kcnt1: Kcnt1<em1(IMPC)Mbp>/Kcnt1<em1(IMPC)Mbp>
- Slc19a1: Slc19a1<tm1Gold>/Slc19a1<tm1Gold> PMID:11266438
- Ica1: Ica1<tm1b(EUCOMM)Wtsi>/Ica1<tm1b(EUCOMM)Wtsi>
- Tgfb1: Tgfb1<tm1Doe>/Tgfb1<tm1Doe> PMID:1436033
- Ddost: Ddost<tm1.1(KOMP)Vlcg>/Ddost<+>
- Hormad2: Hormad2<em1(IMPC)Ccpcz>/Hormad2<em1(IMPC)Ccpcz>
- Csf1: Csf1<tm1.2Sabw>/Csf1<tm1.2Sabw> PMID:21958845
- Septin5: Septin5<tm1b(EUCOMM)Hmgu>/Septin5<+>
- Glb1 (galactosidase, beta 1): Glb1<tm1Jmat>/Glb1<tm1Jmat> PMID:9337086
- Ikbkg (inhibitor of kappaB kinase gamma): Ikbkg<tm1Mka>/Ikbkg<+> PMID:10911991
- Pabir2: Pabir2<em1(IMPC)Ccpcz>/Y
- Glra1: Glra1<nmf11>/Glra1<nmf11>
- Nodal: Nodal<tm1.2Rob>/Nodal<tm3Rob> PMID:12231623
- Hook1: Hook1<em1(IMPC)Tcp>/Hook1<em1(IMPC)Tcp>
- Snx27: Snx27<tm1Lslo>/Snx27<tm1Lslo> PMID:21300787
- Lamp1: Lamp1<em1(IMPC)Mbp>/Lamp1<em1(IMPC)Mbp>
- Pole3: Pole3<em3Tbo>/Pole3<em3Tbo> PMID:32553171
- Slc40a1: Slc40a1<Pcm>/Slc40a1<Pcm> PMID:15342464; Slc40a1<Pcm>/Slc40a1<+> PMID:15342464
- Fgf23: Fgf23<tm1Blan>/Fgf23<tm1Blan> PMID:17123805
- Klhl6: Klhl6<em1(IMPC)Ccpcz>/Klhl6<em1(IMPC)Ccpcz>
- Il7: Il7<tm1Dnax>/Il7<tm1Dnax> PMID:7699333; Il7<hlb368>/Il7<hlb368> PMID:17179092
- Phf20: Phf20<Gt(XN131)Byg>/Phf20<Gt(XN131)Byg> PMID:22072714
- Aloxe3: Aloxe3<em1(IMPC)Mbp>/Aloxe3<+>
- Srd5a2: Srd5a2<em1(IMPC)Mbp>/Srd5a2<em1(IMPC)Mbp>
- Cdk6: Cdk6<tm1Bbd>/Cdk6<tm1Bbd> PMID:15315761
- Ghr: Ghr<tm1Arge>/Ghr<tm1Arge> PMID:11133160; Ghr<tm2Mwat>/Ghr<tm2Mwat> PMID:15601831
- Npr2: Npr2<cn>/Npr2<cn> PMID:5713631
- Kdm3a: Kdm3a<em1(IMPC)Mbp>/Kdm3a<em1(IMPC)Mbp>
- Zfp629: Zfp629<em1(IMPC)Tcp>/Zfp629<em1(IMPC)Tcp>
- Six1: Six1<em1(IMPC)Mbp>/Six1<+>
- Pknox2: Pknox2<em1(IMPC)Ccpcz>/Pknox2<em1(IMPC)Ccpcz>
- Mybl1: Mybl1<tm1Epr>/Mybl1<tm1Epr> PMID:11207276
- Med28: Med28<tm1.1(KOMP)Vlcg>/Med28<+>
- Mtor: Mtor<tm1Lgm>/Mtor<tm1Lgm> PMID:21079150
- Kmt2e: Kmt2e<tm1.1Hjf>/Kmt2e<tm1.1Hjf> PMID:18952892
- Cfap53: Cfap53<em1(IMPC)Wtsi>/Cfap53<em1(IMPC)Wtsi>
- Akap13: Akap13<tm1Segj>/Akap13<+> PMID:19211510
- Epha3: Epha3<em1(IMPC)Mbp>/Epha3<em1(IMPC)Mbp>
- Gpc3: Gpc3<tm1Arge>/Y PMID:11846487
- Pah: Pah<em1(IMPC)Tcp>/Pah<+>
- Phka1: Phka1<em1(IMPC)Tcp>/Y
- Prdm8: Prdm8<em1(IMPC)Wtsi>/Prdm8<+>
- Ctc1: Ctc1<tm1.1Schg>/Ctc1<tm1.1Schg> PMID:22531781

Further genes annotated to more specific terms (170):
Abhd13, Abl1, Agtpbp1, Aif1, Amer1, Ap1b1, Arhgap1, Arid5b, Atl2, Atp7a, Atr, b2b2025Clo, b2b2059Clo, b2b2140Clo, b2b227Clo, b2b2736Clo, Bach2, Bag3, Bag4, Bbs5, Bcl6, Bmal1, Braf, Brca2, Btk,
Cacybp, Ccdc39, Cd2ap, Cd3g, Cdkn1b, Cep290, Cfap47, Chtop, Cideb, Ciroz, Clock, Coro1a, Ctss, Cxcr2, Cxcr4, Cys1, Daw1, Dcaf15, Dcun1d1, Dedd, Dicer1, Dnah11, Dnai1, Dnajc11, Dock2,
Drd2, Eef1a2, Efemp1, Eif4g1, Elavl1, Epor, Ercc1, Ercc5, Esr2, Ewsr1, Fastkd2, Fbxl3, Fgf7, Fgf9, Fig4, Flt3l, Focad, Fubp1, Gimap5, Grb14, Gstk1, Gstz1, Hax1, Hoxa9, Hoxb4,
Ifng, Ifngr1, Igf2bp1, Igh-J, Ighm, Igkc, Igll1, Il2rg, Il31ra, Il7r, Ing5, Invs, Jarid2, Kat6a, Kit, Klrk1, Lbr, Lep, Lepr, Ltbp3, Lyn, Mdm2, Megf8, Mirc33, Mst1r,
Myc, Nedd9, Nfat5, Nfkb2, Nhej1, Nkx2-5, Nlk, Nras, Nsun5, Odad3, Parl, Pbx1, Pclaf, Pdia6, Phc1, Pik3ap1, Pikfyve, Pou2af1, Psap, Psip1, Psph, Ptp4a2, Qsox1, Rab39b, Rabl3,
Rag1, Rassf2, Rassf5, Rhobtb3, Rhoh, Rora, Rpgrip1l, Rps12, Rps27l, Rras2, Rrm2b, Scg5, Selenbp1, Sgpl1, Sinhcaf, Sirt6, Slc14a1, Slc25a46, Slc7a7, Snd1, Sp4, Stk36, Tbc1d32, Tbc1d4, Tbc1d8b,
Tcf3, Tdp2, Tenm4, Tert, Tle4, Tm4sf20, Tmem263, Tnfsf13b, Traf2, Traf3, Trat1, Trim50, Trim9, Trp73, Usp28, Zfp160, Zfp521, Zfpm1, Zic3, Zscan10
